Organism: Homo sapiens
Source: Enrichr library lncHUB lncRNA Co-Expression
Set type: genes whose expression correlates most with the named gene across public RNA-seq samples
Resource: https://amp.pharm.mssm.edu/lnchub/

Genes (100):
- ACSL5 (acyl-CoA synthetase long chain family member 5)
- ADAMTS8 (ADAM metallopeptidase with thrombospondin type 1 motif 8)
- ANAPC4 (anaphase promoting complex subunit 4)
- ARMC3 (armadillo repeat containing 3)
- ASRGL1 (asparaginase and isoaspartyl peptidase 1)
- BCLAF3 (BCLAF1 and THRAP3 family member 3)
- BTG4 (BTG anti-proliferation factor 4)
- C6orf118 (chromosome 6 open reading frame 118)
- C7orf57 (chromosome 7 open reading frame 57)
- CAPSL (calcyphosine like)
- CDC20B (cell division cycle 20B)
- CFAP107 (cilia and flagella associated protein 107)
- CFAP126 (cilia and flagella associated protein 126)
- CFAP141 (cilia and flagella associated protein 141)
- CFAP161 (cilia and flagella associated protein 161)
- CFAP210 (cilia and flagella associated protein 210)
- CFAP299 (cilia and flagella associated protein 299)
- CFAP43 (cilia and flagella associated protein 43)
- CFAP45 (cilia and flagella associated protein 45)
- CFAP53 (cilia and flagella associated protein 53)
- CFAP70 (cilia and flagella associated protein 70)
- CIMAP3 (ciliary microtubule associated protein 3)
- CLDN22 (claudin 22)
- CLXN (calaxin)
- DCHS2 (dachsous cadherin-related 2)
- DEFB105A (defensin beta 105A)
- DEFB105B (defensin beta 105B)
- DEFB107B (defensin beta 107B)
- DLX5 (distal-less homeobox 5)
- DLX6 (distal-less homeobox 6)
- DNAAF1 (dynein axonemal assembly factor 1)
- DNAAF4 (dynein axonemal assembly factor 4)
- DNAAF6 (dynein axonemal assembly factor 6)
- DNAH9 (dynein axonemal heavy chain 9)
- DNAI4 (dynein axonemal intermediate chain 4)
- DNAJC10 (DnaJ heat shock protein family (Hsp40) member C10)
- DNALI1 (dynein axonemal light intermediate chain 1)
- DRC1 (dynein regulatory complex subunit 1)
- DRC2 (dynein regulatory complex subunit 2)
- DYDC2 (DPY30 domain containing 2)
- DYNLRB2 (dynein light chain roadblock-type 2)
- EFCAB10 (EF-hand calcium binding domain 10)
- EFHB (EF-hand domain family member B)
- EFHC2 (EF-hand domain containing 2)
- ELP3 (elongator acetyltransferase complex subunit 3)
- ENKUR (enkurin, TRPC channel interacting protein)
- FAM216B (family with sequence similarity 216 member B)
- FBXO15 (F-box protein 15)
- FNDC7 (fibronectin type III domain containing 7)
- FZD3 (frizzled class receptor 3)
- IFT56 (intraflagellar transport 56)
- IQUB (IQ motif and ubiquitin domain containing)
- LAMP5 (lysosome associated membrane protein 5)
- LCA5L (lebercilin LCA5 like)
- LRRC71 (leucine rich repeat containing 71)
- LRRC74B (leucine rich repeat containing 74B)
- MAP3K19 (mitogen-activated protein kinase kinase kinase 19)
- MIA2 (MIA SH3 domain ER export factor 2)
- MOGAT1 (monoacylglycerol O-acyltransferase 1)
- MROH9 (maestro heat like repeat family member 9)
- MYCBPAP (MYCBP associated protein)
- NCALD (neurocalcin delta)
- NPAS3 (neuronal PAS domain protein 3)
- OFD1 (OFD1 centriole and centriolar satellite protein)
- OR4F6 (olfactory receptor family 4 subfamily F member 6)
- PIK3R1 (phosphoinositide-3-kinase regulatory subunit 1)
- RNF183 (ring finger protein 183)
- ROPN1L (rhophilin associated tail protein 1 like)
- RPS6KA5 (ribosomal protein S6 kinase A5)
- RSPH1 (radial spoke head component 1)
- RSPH4A (radial spoke head component 4A)
- RTP1 (receptor transporter protein 1)
- SAT1 (spermidine/spermine N1-acetyltransferase 1)
- SAXO2 (stabilizer of axonemal microtubules 2)
- SCGB1D4 (secretoglobin family 1D member 4)
- SDR42E2 (short chain dehydrogenase/reductase family 42E, member 2)
- SLC25A35 (solute carrier family 25 member 35)
- SMIM35 (small integral membrane protein 35)
- SOX17 (SRY-box transcription factor 17)
- SPA17 (sperm autoantigenic protein 17)
- SPATA17 (spermatogenesis associated 17)
- SPRY3 (sprouty RTK signaling antagonist 3)
- STK36 (serine/threonine kinase 36)
- SYNDIG1L (synapse differentiation inducing 1 like)
- TEKT1 (tektin 1)
- TMEM178A (transmembrane protein 178A)
- TMEM212 (transmembrane protein 212)
- TMEM231 (transmembrane protein 231)
- TMEM67 (transmembrane protein 67)
- TMPRSS7 (transmembrane serine protease 7)
- TSNAXIP1 (translin associated factor X interacting protein 1)
- TSSK1B (testis specific serine kinase 1B)
- TTC21A (tetratricopeptide repeat domain 21A)
- TTLL9 (tubulin tyrosine ligase like 9)
- WFDC6 (WAP four-disulfide core domain 6)
- ZBBX (zinc finger B-box domain containing)
- ZNF253 (zinc finger protein 253)
- ZNF3 (zinc finger protein 3)
- ZNF391 (zinc finger protein 391)
- ZNF516 (zinc finger protein 516)

Gene set: LINC02498
